ZBED4 (zinc finger BED-type containing 4)
Homo sapiens, ChEA3 tissue library, prostate

Content: genes co-expressed with the factor in samples of this tissue

Co-expressed genes (300):
RTL6, ZBTB33, TMEM164, CCDC117, JADE3, RBM15B, TTLL12, MAGEA6, MIEF1, HIRA, FECH, CS, ALOX15, LNX2, NLRP2, PIGW, DLD, MAGEA3, CDK5R1, MAGEA12, SEPTIN3, CAPRIN1, MAGEA2, PEX5, YWHAG,
GID8, AIF1L, RPL3, NALF2, MAGEE1, NECAP1, CKMT1B, MTCH2, PRRG1, FRAT2, RNF6, SLC25A15, HTR2C, EIF4A1, AP1M2, MARS2, CAAP1, RGS9BP, DDX6, MICU2, CSAG1, MAGEA2B, OSBP, LYPD8, AIFM1,
PCCB, GTF2A1, PIK3R4, ACAT1, ZNF287, KLHL9, UBE3C, SEC23IP, NETO1, TRUB1, RCN2, TSPYL1, PDK3, NUDT19, ZNF770, C6orf120, SGPP1, CCNG1, CDK8, MRPL45, TMX2, FOCAD, RMI1, ACO2, STRAP,
ATP5F1B, GRK1, UBE2G1, IPO8, ALDH18A1, LARP1, EEF2, PIK3CB, PRKACB, THNSL1, CUL4A, CHAMP1, YWHAE, AAGAB, UBQLN2, WSB2, CCT2, ETFA, PNPO, C1QBP, AHCY, PDHX, C9orf43, IGHV1OR15-6, MAFB,
GPAM, KDM6A, JPT2, PRPS1, CNOT6, RAB19, CMTM4, DIRAS1, DLAT, RANBP6, GSK3B, RPL7A, ZBTB42, RMND5A, NEIL2, ME1, BLMH, VAMP7, KLHDC10, CCDC87, STXBP5L, KDM1B, GAGE2E, BLTP2, MMP15,
AP1S1, MFAP3, SMU1, MBLAC2, JPT1, RPL22L1, TSPYL4, EEF1G, IL17D, POLR3H, PIERCE1, PODXL2, GTF2H2B, DCTN4, CSAG4, FAF2, EID1, NIPSNAP1, ST13, USP22, PDXP, MME, CCDC47, GSR, ALKBH5,
NUDT16L2P, PFKM, CNOT7, FAM199X, PLAA, POLRMTP1, ELL3, TNFRSF10D, SFXN1, ECHS1, WASF3, ELAVL1, PNMA6A, POLR2B, PEX12, ADNP2, UPRT, OGDH, MTMR8, MPP2, COL26A1, MRPL44, TAFA4, MCTS2, MMGT1,
CKMT1A, CYP2C19, ZNF778, MTFR1, AMER1, SLC39A8, SHMT1, ATG4A, XPO7, REPIN1, ABCD1, RP11-566K19.8, PRMT9, UQCRFS1, E2F3, DKC1, INPP5J, CCNT1, EPB41L4B, TOMM22, ADGRL1, ZIC5, PUS3, ZBTB6, GHITM,
TMEM184C, PRDX2, WDR88, RP11-548K23.11, PABPC1, CBX2, ASB7, RAB3A, SMG8, NKIRAS2, MTMR1, PRDM12, RP11-341B24.3, BBS10, RPL23A, MRPS35, CHPT1, GABRB3, COX5A, SHBG, SSR4P1, ETV2, EEF1A2, RP5-1028K7.3, SLAIN1,
OR8G3, EARS2, TP53, ARPP19, RPL4, DDT, CBX6, SLC39A9, ATIC, DLG3, TXNRD3, RP11-467L19.11, UBE4A, FBXO28, MBTPS2, SPG21, MDH2, EDA, MID1IP1, CPT1A, HBS1L, PACSIN1, RP11-61N20.3, KLHL11, CPNE3,
PRDX3, KIAA0930, UQCRC2, FAM81A, MTPN, COPS3, FBXL17, RAD23B, FANCF, FRG1BP, MAPK1, TMEM185B, PURB, RPL21, SMIM13, PARP4, GTF2H2C, HSPD1, EXOC5, AREL1, UBFD1, STX3, HSPA8P8, RPA1, RPL17,
MCAT, IPO7, CELF1, WDR82, AK4, FBXO10, MLX, CCT8, RPL23, PLPP6, UQCRFS1P1, TCP1, DOLK, SPECC1L, KBTBD7, EN2, LARS2, RHOT1, HOXC13, AGK, MAGEF1, GFM1, VPS25, VDAC1, ATP5MK
